Cell type: Splat_414, allen brain
Species: Homo sapiens
Database: Human Reference Atlas ASCT+B tables
Located in: hypothalamus
Organ: allen brain
References: Siletti, Kimberly et al. 2022. "Transcriptomic diversity of cell types across the adult human brain." bioRxiv. https://doi.org/10.1101/2022.10.12.511898; https://doi.org/10.1101/2022.10.12.511898

Gene markers (3):
SIM1, RP11-964E11.3, OTP
